Organism: Homo sapiens
Source: miEAA, NPInter mature

microRNAs (57):
- hsa-miR-106b-3p
- hsa-miR-1250-5p
- hsa-miR-125a-3p
- hsa-miR-125b-1-3p
- hsa-miR-126-3p
- hsa-miR-1271-5p
- hsa-miR-1304-5p
- hsa-miR-148a-3p
- hsa-miR-148b-3p
- hsa-miR-152-3p
- hsa-miR-1825
- hsa-miR-183-3p
- hsa-miR-2054
- hsa-miR-218-1-3p
- hsa-miR-302a-3p
- hsa-miR-302b-3p
- hsa-miR-302c-3p
- hsa-miR-302d-3p
- hsa-miR-302e
- hsa-miR-3065-3p
- hsa-miR-30a-3p
- hsa-miR-30b-3p
- hsa-miR-30c-1-3p
- hsa-miR-30d-3p
- hsa-miR-30e-3p
- hsa-miR-3143
- hsa-miR-3163
- hsa-miR-34a-3p
- hsa-miR-372-3p
- hsa-miR-373-3p
- hsa-miR-379-3p
- hsa-miR-380-3p
- hsa-miR-411-3p
- hsa-miR-4251
- hsa-miR-4276
- hsa-miR-4282
- hsa-miR-4319
- hsa-miR-4324
- hsa-miR-495-3p
- hsa-miR-512-3p
- hsa-miR-520a-3p
- hsa-miR-520b-3p
- hsa-miR-520c-3p
- hsa-miR-520d-3p
- hsa-miR-520e-3p
- hsa-miR-520f-3p
- hsa-miR-548c-3p
- hsa-miR-551b-3p
- hsa-miR-589-3p
- hsa-miR-629-3p
- hsa-miR-636
- hsa-miR-655-3p
- hsa-miR-670-3p
- hsa-miR-7-1-3p
- hsa-miR-7-2-3p
- hsa-miR-944
- hsa-miR-96-3p

microRNA set: ANKRD26
